Organism: Drosophila melanogaster
Source: Gene Ontology annotations
Aspect: molecular function
Evidence codes: ISS sequence or structural similarity

Genes annotated directly (3):
- CG15362 (uncharacterized protein): enables, ISS
- CG34015 (uncharacterized protein): enables, ISS
- HINT1 (histidine triad nucleotide binding protein 1): enables, ISS

GO term: adenosine 5'-monophosphoramidase activity
Catalysis of the reaction: adenosine 5'-monophosphoramidate + H2O = AMP + NH4+. Other substrates include AMP-morpholidate, AMP-N-alanine methyl ester and AMP-alpha-acetyl lysine methyl ester.
Identifier: GO:0043530
Synonyms: adenosine 5' monophosphoramidase activity; adenosine 5'-monophosphoramidate hydrolase activity
Parent terms: is a hydrolase activity, acting on carbon-nitrogen (but not peptide) bonds, in linear amides
